Organism: Homo sapiens
Source: miEAA, NPInter mature

microRNAs (1):
hsa-miR-378a-5p

microRNA set: ZNF239
